Organism: Homo sapiens
Source: DGIdb

Targets (15):
- ADAMTS5 (ADAM metallopeptidase with thrombospondin type 1 motif 5): NCI
- BDNF (brain derived neurotrophic factor): NCI
- CARD9 (caspase recruitment domain family member 9): NCI
- CD2 (CD2 molecule): NCI
- CD44 (CD44 molecule (IN blood group)): NCI
- CGA (glycoprotein hormones, alpha polypeptide): NCI
- CGB5 (chorionic gonadotropin subunit beta 5): NCI
- CP (ceruloplasmin): NCI
- CTSG (cathepsin G): NCI
- CYP19A1 (cytochrome P450 family 19 subfamily A member 1): NCI
- FST (follistatin): NCI
- SLC2A4 (solute carrier family 2 member 4): NCI
- TFAP2A (transcription factor AP-2 alpha): NCI
- TRPV1 (transient receptor potential cation channel subfamily V member 1): NCI
- WWOX (WW domain containing oxidoreductase): NCI

Compound: RECOMBINANT TUMOR NECROSIS FACTOR FAMILY PROTEIN
